Regulator (lncRNA or gene): PWRN1 (Prader-Willi region non-protein coding RNA 1)
Species: Homo sapiens
Database: LncTarD

Negatively regulated targets (2):
- miR-21-5p: Glioblastoma, cell proliferation(+);cell migration(+);cell growth(+); PMID 32753949
- miR-214-5p: Osteosarcoma, epigenetic regulation, cell proliferation(+);cell migration(+); PMID 32870579
